Organism: Xenopus laevis
Source: Gene Ontology annotations
Aspect: biological process
Evidence codes: ISS sequence or structural similarity

Genes annotated directly (1):
- gja1.L (gap junction protein alpha 1 L homeolog): acts upstream of or within, ISS

Further genes annotated to more specific terms (27):
- kif1a.L (kinesin family member 1A L homeolog)
- wdr35.S (WD repeat domain 35 S homeolog)
- kif3a.L (kinesin family member 3A L homeolog)
- ift74.S
- kif1a.S (kinesin family member 1A S homeolog)
- mgarp.L (mitochondria localized glutamic acid rich protein L homeolog)
- cep131.L (centrosomal protein 131kDa L homeolog)
- pcm1.L (pericentriolar material 1 L homeolog)
- spast.S (spastin S homeolog)
- dnaaf11.L (dynein axonemal assembly factor 11 L homeolog)
- ift70a.S
- ift81.S
- ift43.L
- ift25.L
- ift46.S
- dync2i1.S (dynein 2 intermediate chain 1 S homeolog)
- wdr19.L (WD repeat domain 19 L homeolog)
- ift74.L
- dync2li1.S (dynein, cytoplasmic 2, light intermediate chain 1 S homeolog)
- kif1b.L (kinesin family member 1B L homeolog)
- dync2i1.L (dynein 2 intermediate chain 1 L homeolog)
- daw1.S (dynein assembly factor with WDR repeat domains 1 S homeolog)
- cfap43.L (cilia and flagella associated protein 43 L homeolog)
- ift81.L
- kif3a.S (kinesin family member 3A S homeolog)
- borcs5.L (BLOC-1 related complex subunit 5 L homeolog)
- app.L (amyloid beta precursor protein L homeolog)

GO term: microtubule-based transport
A microtubule-based process that results in the transport of organelles, other microtubules, or other cellular components. Examples include motor-driven movement along microtubules and movement driven by polymerization or depolymerization of microtubules.
Identifier: GO:0099111
Parent terms: is a transport
Child terms with annotated genes: epithelial cilium movement involved in extracellular fluid movement (2); transport along microtubule (25)
